SKIL (Homo sapiens): relations recorded in curated interaction databases

SKIL interacts with AR (IntAct/BioGRID) [PMID 33640491]; ARK2C (IntAct/DIP) [PMID 23610558]; ASCC3 (BIND/IntAct/BioGRID/HPRD) [PMID 15231748]; ATP1A3 (IntAct) [PMID 32814053]; AXIN1 (BioGRID) [PMID 21795712]; B3GALT5 (HPRD) [PMID 15231748]; CAMSAP1 (BIND/IntAct/BioGRID) [PMID 15231748]; CBX4 (IntAct/BioGRID/HPRD) [PMID 15231748]; CDC16 (HPRD) [PMID 11691834]; CDC27 (HPRD) [PMID 11691834]; CHD3 (BIND/IntAct/BioGRID) [PMID 15231748]; CHPF (IntAct/BioGRID/HPRD) [PMID 15231748]; COL4A2 (BIND/IntAct/BioGRID/HPRD) [PMID 15231748]; CPNE1 (HPRD) [PMID 12522145]; CPNE2 (HPRD) [PMID 12522145]; CPNE4 (HPRD) [PMID 12522145]; CXXC5 (IntAct/BioGRID/HPRD) [PMID 15231748]; DEUP1 (IntAct/BioGRID) [PMID 32296183]; DHX30 (BIND/IntAct/BioGRID/HPRD) [PMID 15231748]; DISC1 (IntAct) [PMID 31413325]; DRG1 (IntAct/BioGRID) [PMID 25416956]; DSCAM (IntAct) [PMID 35914814]; EEF1G (BIND/IntAct/BioGRID/HPRD) [PMID 15231748]; EIF4G2 (BIND/IntAct/BioGRID/HPRD) [PMID 15231748]; ESR1 (BioGRID) [PMID 22227247].
SKIL interacts with FAF1 (IntAct/BioGRID/HPRD) [PMID 15231748]; FBLN1 (IntAct/BioGRID/HPRD) [PMID 15231748]; FN1 (BIND/HPRD) [PMID 15231748]; FZR1 (BioGRID/HPRD) [PMID 11691834]; GAS8 (IntAct/BioGRID) [PMID 32296183]; GLI3 (IntAct) [PMID 24819706]; GLUL (BIND/IntAct/BioGRID/HPRD) [PMID 15231748]; GOLGB1 (BIND/IntAct/BioGRID/HPRD) [PMID 15231748]; H4C1 (BioGRID) [PMID 30804502]; H4C11 (BioGRID) [PMID 30804502]; H4C12 (BioGRID) [PMID 30804502]; H4C13 (BioGRID) [PMID 30804502]; H4C14 (BioGRID) [PMID 30804502]; H4C15 (BioGRID) [PMID 30804502]; H4C16 (BioGRID) [PMID 30804502]; H4C2 (BioGRID) [PMID 30804502]; H4C3 (BioGRID) [PMID 30804502]; H4C4 (BioGRID) [PMID 30804502]; H4C5 (BioGRID) [PMID 30804502]; H4C6 (BioGRID) [PMID 30804502]; H4C8 (BioGRID) [PMID 30804502]; H4C9 (BioGRID) [PMID 30804502]; HDAC1 (BioGRID) [PMID 10049357]; HEY1 (BIND/IntAct/BioGRID/HPRD) [PMID 15231748]; HEYL (BIND/IntAct/BioGRID/HPRD) [PMID 15231748].
SKIL interacts with HIPK1 (BIND/IntAct/BioGRID/HPRD) [PMID 15231748]; HIPK3 (HPRD) [PMID 15231748]; HNRNPLL (BioGRID) [PMID 26871637]; IL36RN (IntAct/BioGRID/HPRD) [PMID 15231748]; ING2 (BioGRID) [PMID 18334480]; KIF1B (IntAct) [PMID 32814053]; KLHL41 (HPRD) [PMID 15231748]; KRT81 (BIND/IntAct/BioGRID/HPRD) [PMID 15231748]; LRP1 (IntAct/BioGRID/HPRD) [PMID 15231748]; MACF1 (BIND/IntAct/BioGRID/HPRD) [PMID 15231748]; MAP3K7 (BioGRID) [PMID 17276978]; MORC4 (BIND/IntAct/BioGRID/HPRD) [PMID 15231748]; MVP (BioGRID) [PMID 24722188]; MYG1 (BIND/HPRD) [PMID 15231748]; NANS (BioGRID) [PMID 35271311]; NCOR1 (BIND/IntAct/BioGRID/HPRD) [PMID 10049357, 12764135, 15231748]; NCOR2 (BIND/BioGRID/HPRD) [PMID 10049357, 15231748]; NEDD4 (BioGRID) [PMID 15496141]; NEFL (IntAct/BioGRID) [PMID 26871637, 32814053]; NID1 (BIND/IntAct/BioGRID/HPRD) [PMID 15231748]; NID2 (IntAct/BioGRID/HPRD) [PMID 15231748]; NXF3 (IntAct/BioGRID) [PMID 25416956]; OIP5 (IntAct/BioGRID) [PMID 25416956]; PAPPA (BIND/IntAct/BioGRID/HPRD) [PMID 15231748]; PECAM1 (IntAct) [PMID 32814053].
SKIL interacts with PIAS1 (IntAct/BioGRID/HPRD) [PMID 15231748]; PIAS3 (IntAct/BioGRID/HPRD) [PMID 15231748]; PIAS4 (IntAct/BioGRID/HPRD) [PMID 15231748]; PLCD3 (BIND/IntAct/BioGRID/HPRD) [PMID 15231748]; PML (BioGRID) [PMID 19745809]; PPL (IntAct/BioGRID/HPRD) [PMID 15231748]; PSG3 (IntAct/BioGRID/HPRD) [PMID 15231748]; PSMC2 (BIND/IntAct/BioGRID/HPRD) [PMID 15231748]; PTPRF (BIND/IntAct/BioGRID/HPRD) [PMID 15231748]; PYCR2 (BIND/IntAct/BioGRID/HPRD) [PMID 15231748]; QPRT (BioGRID) [PMID 33961781]; RB1 (BioGRID) [PMID 9988677]; RB1CC1 (BioGRID) [PMID 21795712]; RNF111 (BioGRID) [PMID 17510063, 17591695, 23530056]; RNF4 (BIND/IntAct/BioGRID) [PMID 15231748]; RPS27 (IntAct/BioGRID) [PMID 21988832]; SASH1 (BIND/IntAct/BioGRID) [PMID 15231748]; SETDB1 (IntAct/BioGRID/HPRD) [PMID 15231748]; SIN3A (BioGRID) [PMID 10049357]; SKI (BioGRID/HPRD) [PMID 9927733, 12764135, 16959829, 25059663, 33961781]; SMAD1 (BIND/BioGRID/HPRD) [PMID 12426322]; SMAD2 (BIND/IntAct/BioGRID/HPRD) [PMID 10531062, 11691834, 12426322, 12764135, 15231748, 16959829 and 5 more]; SMAD3 (BIND/IntAct/BioGRID/HPRD) [PMID 10531062, 11306568, 11691834, 12426322, 12764135, 15231748 and 3 more]; SMAD4 (BIND/IntAct/BioGRID/HPRD) [PMID 10531062, 12764135, 15231748, 15761153, 17469184, 17510063 and 3 more]; SMUG1 (IntAct/BioGRID) [PMID 26871637].
SKIL interacts with SMURF2 (BioGRID/HPRD) [PMID 11389444, 15221015]; SNRNP70 (IntAct/BioGRID/HPRD) [PMID 15231748]; SNX17 (BIND/IntAct/BioGRID/HPRD) [PMID 15231748]; SPARCL1 (BIND/IntAct/BioGRID/HPRD) [PMID 15231748]; SPRED1 (IntAct) [PMID 32814053]; SRP72 (IntAct/BioGRID/HPRD) [PMID 15231748]; STK16 (IntAct/BioGRID) [PMID 25416956]; SVEP1 (IntAct/BioGRID/HPRD) [PMID 15231748]; TDG (IntAct/BioGRID/HPRD) [PMID 15231748]; TDP2 (BIND/IntAct/BioGRID/HPRD) [PMID 15231748]; TFPI2 (IntAct/BioGRID/HPRD) [PMID 15231748]; TGFBR1 (BioGRID) [PMID 20959473]; THAP5 (BIND/IntAct/BioGRID) [PMID 15231748]; THSD7A (IntAct/BioGRID) [PMID 15231748]; TLE5 (IntAct/BioGRID) [PMID 25416956]; TPM2 (IntAct/BioGRID) [PMID 15231748]; TRAK1 (IntAct/BioGRID/HPRD) [PMID 15231748]; TRIM33 (IntAct/BioGRID) [PMID 20603019, 25059663, 31753913, 32770107]; TRIM62 (BIND/IntAct/BioGRID/HPRD) [PMID 15231748]; TRIM69 (HPRD) [PMID 15231748]; TSKU (IntAct/BioGRID/HPRD) [PMID 15231748]; TTF2 (IntAct/BioGRID/HPRD) [PMID 15231748]; UBE2I (IntAct/BioGRID/HPRD) [PMID 15231748]; UIMC1 (IntAct/BioGRID/HPRD) [PMID 15231748]; USP25 (IntAct/BioGRID/HPRD) [PMID 15231748].
SKIL interacts with VIM (IntAct) [PMID 32814053]; VPS28 (IntAct/BioGRID) [PMID 21516116, 25416956, 26871637]; WFS1 (IntAct) [PMID 32814053]; WWP1 (BioGRID) [PMID 15221015]; XPA (IntAct/BioGRID) [PMID 32296183]; XRCC6 (BIND/IntAct/BioGRID/HPRD) [PMID 15231748]; ZBTB3 (BIND/IntAct/BioGRID/HPRD) [PMID 15231748]; ZBTB6 (IntAct/BioGRID/HPRD) [PMID 15231748]; ZMYM2 (IntAct/BioGRID/HPRD) [PMID 15231748]; ZMYM5 (BIND/IntAct) [PMID 15231748]; ZNF106 (BIND/IntAct/BioGRID) [PMID 15231748]; ZNF200 (IntAct/BioGRID) [PMID 21988832]; ZZEF1 (IntAct/BioGRID/HPRD) [PMID 15231748].
SKIL is in a complex with SKI (CORUM) [PMID 10485843]; SMAD3 (CORUM) [PMID 11389444, 11752591]; SMAD4 (CORUM) [PMID 10485843, 11752591]; SMURF2 (CORUM) [PMID 11389444].